GO term: caffeine oxidase activity
Species: Canis lupus familiaris
Database: Gene Ontology annotations
Description: Catalysis of the reaction: caffeine + O2 + 2 H+ + 2 e- = 1,3,7-trimethyluric acid + H2O.
Identifier: GO:0034875
Parent terms: is a oxidoreductase activity, acting on CH or CH2 groups, quinone or similar compound as acceptor
Aspect: molecular function
Evidence codes: IEA electronic annotation

Genes annotated directly (1):
- CYP1A2 (cytochrome P450 family 1 subfamily A member 2): enables, IEA
